# Hypokalemic periodic paralysis

Organism: Homo sapiens
Source: Orphanet rare diseases and associated genes

A rare genetic, muscle channelopathy characterized by recurrent episodic attacks of generalized muscle weakness associated with a decrease in blood potassium levels.

Associated genes (3):
- KCNE3 (potassium voltage-gated channel subfamily E regulatory subunit 3): candidate gene tested, (not yet assessed) PMID:14504341 PMID:15037713
- SCN4A (sodium voltage-gated channel alpha subunit 4): disease-causing germline mutation(s), PMID:20301512
- CACNA1S (calcium voltage-gated channel subunit alpha1 S): disease-causing germline mutation(s), PMID:20301512

Identifier: ORPHA:681
Parent terms: is a Neurological channelopathy of the central nervous system due to a genetic sodium channel defect; is a Neurological muscular channelopathy due to a genetic sodium channel defect; is a Neurological muscular channelopathy due to a genetic calcium channel defect; is a Neurological muscular channelopathy due to a genetic potassium channel defect; is a Genetic periodic paralysis; is a Periodic paralysis
